Organism: Mus musculus
Source: Enrichr library MGI Mammalian Phenotype 2017
Set type: genes associated with a phenotype

Genes (22):
Ankrd1, Apoe, Ar, Atp7a, C8ORF44-SGK3, Csf1, Dync1h1, Ercc1, Ghrhr, Igf2, Kcnma1, Lrp4, Mnt, Ncf1, Nipbl, Pck1, Pitx1, Ptpn14, Sgpl1, Sh3pxd2b, Tbx15, Thra

Gene set: MP:0001731 abnormal postnatal growth
